HCC70
Homo sapiens, Harmonizome dataset CCLE Cell Line Gene Expression Profiles

disease: primary ductal carcinoma (Cell Line Ontology, CLO_0003658)

Set type: cell line
Association: gene-cell line associations by differential expression of gene across cell lines
Measurement: gene expression by microarray

High expression (290):
SLC6A9, MAP3K6, MELK, NCCRP1, ANKRD13C-DT, PLCXD3, SERPINB4, SLC39A2, HOXA-AS2, SRD5A1, GDE1, RARRES1, TFG, CARD6, NMB, ZNF295-AS1, TTC39B, DOCK8-AS1, PRSS27, CASP14, CD14, PLSCR2, GLYATL2, ADAMTS10, OAZ3,
TTLL7, RHBDL2, HORMAD1, COG4, RERG, CEP70, LURAP1L, GSDMC, CXCL17, TCN1, ADGRF4, POT1, RCAN3, IFT172, SMC1B, CLCN1, SERPINB3, SLC52A3, ARHGEF19, TRAF7, KRT16, MARK2, CYP4Z1, PCDH1, ASAP3,
PLEKHS1, POU2F3, YME1L1, FAM216B, RPP38, KLHDC7B, IL22RA2, MFSD1, LINC00307, TLR5, CYP4X1, CENPN, PARP9, RNPEP, SFT2D2, ATP13A5, ZMYND11, CALML5, PLA2G2A, CNKSR1, PLEKHF1, STX10, PDXDC1, ARHGEF39, TAGLN2,
MSRB2, TTC9, HES4, ZNF213, DMBT1, CYP1A1, TMCO4, CYP7B1, C2orf80, HINT2, SHB, LRRC4, IL36R, KLHL36, CYP2E1, NUDT5, MXRA5, BCL3, DNAJC21, SLC35C1, ARHGAP21, TPRG1L, KRT9, AP2M1, ERP27,
NOTCH3, ABHD8, TDRD1, KRT6B, APOL6, PALMD, COPB2, MASTL, CDKN2B, TAPBPL, FYB1, CYP21A2, ADAT1, MAP3K13, CLDN8, CWH43, AZGP1, UBXN11, PHEX, DAP, BICDL2, CAMK2N1, PAQR4, CDKN2A, PIK3R3,
GBP6, HES2, TIMMDC1, CLEC7A, MVD, HOXC12, AKT1S1, ERMP1, KIAA1217, LOC286149, LOC100507642, ITGB6, CHMP1A, AKR1E2, SELENOF, CRABP2, EGOT, DCLRE1C, AP4B1, LAMA3, SCP2, MAPK3, ZFAT, WASF2, CC2D1A,
UBAP1, FAM9A, KDF1, HACD4, A2ML1, N4BP1, LOC100505666, MARCO, MUC1, ATP6V0D1, DR1, GPSM2, TCEA3, GIPC1, CHTF8, STAG1, SAMD9, AGTRAP, AP1G1, ATP1B3, PRXL2A, KLRD1, VTCN1, NRAD1, ARPC1B,
WWP1, ADAM15, COG7, STEAP4, SPTSSB, ATP13A4, ODF2L, C3orf22, MYRFL, SLC6A2, TBC1D10A, SPATA6L, RELCH, SSU72, KIAA1671, PITRM1, YBX2, CCT5, ZMIZ2, SLC22A11, TLR1, IRF9, ARHGEF10L, PKMYT1, RORC,
AHDC1, TNFSF10, PIK3CB, PTGFRN, STPG1, NCK1, ATP5F1C, CP, SRPX2, HEY2, IL15RA, VASP, ZBTB7C, BCL2L10, CUL2, FRK, TAX1BP1, MGP, TRPV5, RUSC1, GNE, DDIT4L, CENPS, MTRR, SLC25A43,
LPP-AS2, PLSCR1, LOC150051, LELP1, FGD5-AS1, IRX5, CHMP5, CFI, IDI1, SGMS1, BICRA, GALNS, RNF7, WNT1, FAM43A, TMPRSS2, ZNRF2, PSORS1C2, GBP3, SUSD4, PPP4C, GBP2, CRYBG2, SMPDL3B, CLTA,
CDR2, LAGE3, PEX11A, TMEM79, LXN, TGM5, CYP27C1, PLA2G7, ADGRF1, C1QTNF2, TRIM17, GBP1P1, BNIPL, STIL, ZNF687, GK5, FBH1, NSDHL, SMPX, KRT4, SDF4, PIGV, ALG12, ARPC1A, CX3CL1,
SETD1A, LINC01587, LMBRD2, IVL, CAB39L, DNAJC13, DHDH, SERPINA5, KIF5B, FAIM, SYCP2, THNSL1, DCAF10, DHFR2, MON1B

Low expression (354):
RXYLT1, FNTA, LSM1, C11orf58, VDAC3, SLC35B4, IRGQ, ZNF491, KAT6A, PSMA1, CNOT7, CHID1, IKZF3, TNKS, GOLGA7, NEIL2, RPL23, AKAP17A, PPP2R2A, MAK16, DBIL5P, SPEM2, DNAJC14, MST1L, FMO6P,
IPO7, THAP1, RNF8, ELP3, IGHMBP2, IGFBP1, LOC730098, BAG4, RRP8, TBC1D19, HOOK3, ARID3A, CROT, SLC25A6, RWDD2B, TEX56P, SPATA7, TRPC6, GTPBP6, AP3M2, BRF2, FXYD7, MRPL23, NDST2, PCCA,
TM2D2, CFTR, HMBOX1, SLC38A11, SCN10A, MED13, RNF170, ECI2, PAIP2, TRPM3, CCDC25, ERLIN2, TTI2, ITIH5, R3HCC1, SNF8, ZDHHC17, TMEM255B, DYRK4, RP2, CINP, NAP1L1, SAAL1, SIRT1, FAM174A,
DDHD1, COL19A1, BLMH, TRIM35, NAT10, GPAT4, NDUFAF4, NACA2, VPS37A, CHMP7, MTMR9, TUBGCP5, HTRA4, TMEM231, LRRC27, UBFD1, STX8, NSMAF, HPR, PLPBP, GTF2E2, UCP1, SPCS2, GSTM5, PPY,
ANGPTL7, ZNF555, CLN8, AGPAT5, MYO1H, LAG3, PLN, RAB24, LYSMD4, ACMSD, WRN, RPL38, WDCP, ZKSCAN8, LEPROTL1, CCDC30, STARD6, INVS, CCDC54, GATD1, ZNF337, ZC2HC1A, NPBWR2, IRAK1BP1, MAGEC1,
NDUFB11, XPO7, STYXL2, SNHG5, HSPB3, ANKRD40, ZNF182, AFF2, HNRNPA3, ATP6V1B2, EEF1A1, FARP2, PDCD7, ARB2A, RPL23AP32, MSANTD4, WDR19, LINC01553, LOC100505622, RNF166, ZKSCAN3, ACER3, ST3GAL5, NUFIP1, TBC1D10B,
ZFAND4, NSD3, PA2G4, SCGB3A2, NDUFAF5, CHMP4A, PCM1, DHX40, ZNF318, RPLP2, KIAA1586, GTF2F1, GABRG2, DHX33, DNAH12, ANKRD33, ATP5F1B, LAMP5, EIF3M, LOC100505774, HSPA5, PPID, MCPH1, LATS1, SULT2A1,
RPS24, TMEM121B, KPNB1, DEFB121, INTS2, RPS23, EPB41L4A-AS1, CCAR2, KIZ, ZBED1, LOC644656, HDAC6, UXT, SMIM8, OR10J1, TNFAIP6, CXorf58, LOC253573, DNAJC24, CBLIF, CD3D, TMTC4, CCNJ, LINC00543, TSKU,
SHANK3, HAVCR2, MRGPRF, AASDH, NPLOC4, SREK1IP1, MARCHF8, PTDSS2, SEMA6D, PAQR3, CES3, PIK3R5, LIN7C, AADAT, ATXN3L, LCA5, DHRSX, MIER3, ADAMTS20, TIMM10B, C10orf90, LOC284632, MYG1, LOC100289098, API5,
ZNF621, DET1, MRPL27, HIC2, FUT8, POLR3D, EIF2S2, RWDD2A, SLC60A2, GALNT15, GRK4, ZNF547, POLB, LONRF1, CCNT1, GBX2, UQCR11, OR51B4, AP3M1, SLC26A2, FLJ32790, CANX, CCR10, CDK5R1, STK32A,
LOC283038, TUBB4A, LOC100506469, FBXL20, ZNF275, METTL15, TMCO5A, PKN1, CIB4, TRIM68, DENR, RBM8A, MRPS23, CHAT, MYO15A, EEF2, HMX2, HES7, ASH2L, UCMA, THAP3, HGSNAT, NEXN-AS1, NRG2, SCAND3,
ENTPD4, PRAP1, TEX12, TP53TG1, CLPP, ZNF30, ZFYVE9, EBF1, MDM2, TDO2, NSMCE3, FAT3, INPP5E, PTRH2, UNC119B, MUM1, ZSCAN9, TRIM3, NAP1L4, MAP1S, TRIML2, IGDCC3, CYLC2, SPATA16, NHLRC2,
IFNA10, GLOD4, SLC9A2, DRD4, AEN, SUGCT, TSSC4, SGPP1, SMIM19, DIABLO, NDUFAF1, CFP, FKBP1B, ZNF548, MRPS6, COX11, FAM8A1, TTTY11, CD2BP2, RSAD1, LOC100130111, SLC29A1, SLC26A8, KHDC1, SF3B5,
PLAC8L1, ATP5MC3, HPGDS, LOC100505515, SARAF, GNG8, FAAP100, USP27X, PARVG, CRLF3, CERS5, CLHC1, UQCC1, STX2, PIANP, PTPN11, ELP5, BDP1, CORO2B, FGF14, VN1R2, APBA3, FGFBP3, TTC23, MATR3,
HARS1, CIMIP2B, TMEM120B, RBM12
